Gene set: olivopontocerebellar atrophy
Species: Homo sapiens
Database: Harmonizome dataset HPO Gene-Disease Associations
Description: A spinocerebellar ataxia that is characterized by progressive cerebellar ataxia, leading to clumsiness in body movements, veering from midline when walking, wide-based stance, and falls without signs of paralysis or weakness and has_material_basis_in expansion of CAG triplet repeats (glutamine) resulting in degeneration of neuron in the cerebellum, pons and inferior olives. (Human Disease Ontology, DOID_14784)
Link: http://compbio.charite.de/hpoweb/showterm?id=HP:0002542
Set type: phenotype
Association: gene-phenotype associations by mapping disease genes to disease phenotypes
Measurement: association by data aggregation

Genes (6):
ATXN1, ATXN2, ATXN7, TTC19, ERCC6, MBTPS2
